# nitroglycerin reductase activity (GO:0018547)

Organism: Homo sapiens
Source: miEAA, GO Annotations indirect mature

microRNAs (11):
hsa-miR-1-3p, hsa-miR-1245a, hsa-miR-16-5p, hsa-miR-335-5p, hsa-miR-4638-5p, hsa-miR-4765, hsa-miR-615-3p, hsa-miR-640, hsa-miR-6790-3p, hsa-miR-6821-3p, hsa-miR-8079
